X-linked Aarskog syndrome
Rattus norvegicus, Rat Genome Database disease ontology annotations

A syndromic X-linked intellectual disability affects a person's height, muscles, skeleton, genitals, and appearance of the face.

Identifier: DOID:6683
Synonyms: Greig's syndrome
Parent terms: is a syndromic X-linked intellectual disability; is a X-linked recessive disease; is a Aarskog syndrome
Evidence codes: ISO sequence orthology

Genes annotated directly (1):
- Fgd1 (FYVE, RhoGEF and PH domain containing 1): ISO from OMIM; ISO from ClinVar PMID:000740980; ISO PMID:16353258; 3 more
